CGGBP1 (CGG triplet repeat binding protein 1)
Homo sapiens, ChEA3 tissue library, all tissues

Content: genes co-expressed with the factor in samples of this tissue

Co-expressed genes (300):
TMX3, ZNF354A, POM121L4P, AP5M1, CLLU1-AS1, ADAM21P1, PROSER2, YEATS4, RP11-486B10.4, IGBP1P3, RP11-1036E20.7, AC138035.3, CD164, RP11-374M1.10, PUDP, ACTG1P23, TAS2R20, LNPEP, TNPO1P3, MATK, FAM120C, ABHD14B, PGAM1P10, RP11-421K23.1, GS1-115G20.2,
EIF4EP3, UBL3, NCBP2, CCDC117, RAP1B, LAPTM4B, AC092664.1, EIF3E, DIMT1, FGFR1OP2, PUM2, AC011242.5, MBNL1, RP11-569D9.5, RPL23AP20, MYB, TCP10L3, AL161905.1, MTCO1P1, SRMS, FAM117A, TMEM123, DNM1P34, LYPLA1, RP11-545A16.3,
ZNF236, ZNF586, C4orf50, SLC17A1, TPT1, ERVV-2, LEPROT, RP11-390G14.1, RPS3AP41, KRT16P1, CDK6, HMGB2P1, PRKACB, OFD1P6Y, RUNX1, MTPN, RP3-408N23.4, ZRANB2, WDFY2, ATP2C1, EGFL7, TOP2B, CHD1L, STT3B, C21orf91,
CENPVL3, XPO4, RPL7P55, CRLF3, ALG1L15P, SERPINB1, MAP2K1P1, DAP3, SPATS1, ANKRD18DP, RP11-141C7.3, CFAP68, WWC3, RASA1, SPX, SH3BGRL, LIMS1, RP11-472F14.4, CLEC2L, RMI1, NAP1L1, DDX17, RP11-211N8.6, CTPS2, FBXL3,
RPL9P8, PRKCQ, RP11-137J7.3, SP3, ZBTB6, ANGPT1, RBM12B, KRT18P13, AC116050.1, RPS3AP25, AACSP1, SELP, PKMP1, RP11-668G10.2, KLF12, CERKL, NLK, LUZP6, UBA2, AP1AR, GAS2L1P2, ZCRB1, GNAQ, LBR, ZNF727,
VAMP7, RP11-798K23.5, CREBZF, MTND3P22, MTRR, SLC25A36, TAL1, TBC1D15, MARK2P4, GLDCP1, WIPF1, CSAG4, IRF2, TRAV18, ST13, MFF, SLC35G3, SLFN14, SPRED1, ARHGEF6, AMD1, RP11-744K17.3, FAR1, SLC34A1, STK26,
SERP1, PCNP, UGT2B28, MMP21, RP11-672L10.5, GNA13, DCK, RPS3A, AC012358.4, TRAPPC8, PRKG2, CDC42SE2, RP11-203L2.3, PGLYRP4, RAB27B, DPY19L2, CDK19, PPP4R3B, EXOC8, GUCY1B1, FLI1, ZKSCAN8, CAVIN2, DYTN, NUP153,
NANOGP2, TSN, CNST, RPS4X, TRPV2, CD37, IFI16, C11orf21, GCSAML, ZNF24, FAIM, XK, ZBTB33, EIF3L, RBL2, DAPK1, HACD4, HSD3BP5, DDX11L8, DNAJB5P1, NUP54, ADAM28, MED28P1, KIF2A, OSBPL8,
FNBP1, RAP1A, SEL1L2, RP11-311D14.1, TPT1P6, UBE2D3, APPL1, CRTC3, SNX19P3, KDM3B, REXO1L12P, RGS18, ERCC5, TESPA1, C5orf15, EEF1GP4, NCOA4, BEND4, CKAP2P1, CCNG1, TUBGCP6, KLF7P1, SUZ12, ADIPOR2, API5,
ZNF654, HSD17B11, ATP11B, TASOR, RFX7, NAA50, EEF1G, PCGF5, TCEA1, USP24, TAF9P3, CMPK1, GAPT, PDCD6IP, RP11-368M16.3, DDX11L2, DAZL, IKZF1, DYRK1A, FAM91A1, RPL3, SETP10, OPA1, ACTR2, CELF2,
BEND3P1, RP11-974F13.1, WDR48, TMPO, RP11-188I24.1, RP11-19N8.2, NRIP1, NUDT21, HNRNPH2, SF3B1, PROM1, RPS2P6, POC1B, SMC5, CTB-16J4.1, RP11-69L16.5, DOCK11, MIB1, FYRD1, PRKAR2B, GALNTL5, PDE7A, ZNF227, ARGLU1, BTBD1,
HHEX, METTL3, CTC-451P13.1, DDX11L1, GLCCI1, SMARCA5, EID1, TRIP12, GTF2IP4, SMIM35, PSTPIP2, AKAP19, JAK1, SNAI3, HNRNPA1, SLC25A14P1, TAB2, PTAR1, ZDHHC20, GPR174, XPO1, TIA1, MPIG6B, RSPO4, CARD8
